# mitochondrial outer membrane translocase complex

Organism: Macaca mulatta
Source: Gene Ontology annotations
Aspect: cellular component
Evidence codes: IBA biological aspect of ancestor; IEA electronic annotation

A large complex of the mitochondrial outer membrane that mediates transport of proteins into all mitochondrial compartments.

Genes annotated directly (6):
- A0A5F7ZBG3: part of, IEA
- TOMM20 (translocase of outer mitochondrial membrane 20): part of, IEA; IBA
- TOMM40L (translocase of outer mitochondrial membrane 40 like): part of, IBA
- TOMM5 (translocase of outer mitochondrial membrane 5): part of, IEA
- TOMM6 (translocase of outer mitochondrial membrane 6): part of, IEA
- TOMM7 (translocase of outer mitochondrial membrane 7): part of, IEA; IBA

Genes annotated directly: part of, IBA; IEA (4):
H9H2V1 TOMM20L TOMM22 TOMM40

Further genes annotated to more specific terms (7):
LOC717595, MUL1, MTX2, MTX3, SAMM50, A0A5F8A0I8, TRABD

Identifier: GO:0005742
Synonyms: mitochondrion outer membrane translocase complex
Parent terms: is a outer mitochondrial membrane protein complex
Child terms with annotated genes: SAM complex (5); TOM complex (3)
